# zygote asymmetric cell division

Organism: Homo sapiens
Source: Gene Ontology annotations
Aspect: biological process
Evidence codes: IEA electronic annotation; ISS sequence or structural similarity

The division of the zygote into two daughter cells that will adopt developmentally distinct potentials.

Genes annotated directly (1):
- RGS14 (regulator of G protein signaling 14): involved in, ISS; IEA

Identifier: GO:0010070
Parent terms: is a asymmetric cell division
